Organism: Homo sapiens
Source: Harmonizome dataset DISEASES Text-mining Gene-Disease Association Evidence Scores
Set type: disease
Association: gene-disease associations from automated text-mining of biomedical literature
Measurement: association by text-mining

Genes (7):
- NCBP1 (nuclear cap binding protein subunit 1)
- SDCBP (syndecan binding protein)
- CADM1 (cell adhesion molecule 1)
- MARK2 (microtubule affinity regulating kinase 2)
- IL10 (interleukin 10)
- F8 (coagulation factor VIII)
- TGFB1 (transforming growth factor beta 1)

Gene list: asthenopia
